# Hyperinsulinemic hypoglycemia

Organism: Homo sapiens
Source: Human Phenotype Ontology gene annotations

An increased concentration of insulin combined with a decreased concentration of glucose in the blood.

Genes with this phenotype in their diseases (27):
- ABCC8 (ATP binding cassette subfamily C member 8): MODY (ORPHA:552, occasional); hyperinsulinemic hypoglycemia, familial, 1 (OMIM:256450); hypoglycemia, leucine-induced (OMIM:240800, 1/1); 1 more
- APPL1 (adaptor protein, phosphotyrosine interacting with PH domain and leucine zipper 1): MODY (ORPHA:552, occasional)
- BLK (BLK proto-oncogene, Src family tyrosine kinase): MODY (ORPHA:552, occasional)
- CDKN1B (cyclin dependent kinase inhibitor 1B): Multiple endocrine neoplasia type 4 (ORPHA:276152, frequent)
- CEL (carboxyl ester lipase): MODY (ORPHA:552, occasional)
- FOCAD (focadhesin): liver disease, severe congenital (OMIM:619991, 5/14)
- GCK (glucokinase): MODY (ORPHA:552, occasional); hyperinsulinemic hypoglycemia, familial, 3 (OMIM:602485, 5/5); Congenital glucokinase-related hyperinsulinism (ORPHA:79299, very frequent)
- GLUD1 (glutamate dehydrogenase 1): Hyperinsulinism-hyperammonemia syndrome (ORPHA:35878, frequent); hyperinsulinism-hyperammonemia syndrome (OMIM:606762, 5/5)
- HADH (hydroxyacyl-CoA dehydrogenase): Hyperinsulinism due to short chain 3-hydroxylacyl-CoA dehydrogenase deficiency (ORPHA:71212, very frequent); hyperinsulinemic hypoglycemia, familial, 4 (OMIM:609975, 3/3)
- HNF1A (HNF1 homeobox A): MODY (ORPHA:552, occasional); Hyperinsulinism due to HNF1A deficiency (ORPHA:324575, very frequent)
- HNF4A (hepatocyte nuclear factor 4 alpha): MODY (ORPHA:552, occasional); Congenital hyperinsulinism due to HNF4A deficiency (ORPHA:263455, very frequent)
- INS (insulin): MODY (ORPHA:552, occasional)
- INSR (insulin receptor): hyperinsulinism due to INSR deficiency (OMIM:609968, 10/10); Hyperinsulinism due to INSR deficiency (ORPHA:263458, obligate)
- KCNJ11 (potassium inwardly rectifying channel subfamily J member 11): MODY (ORPHA:552, occasional); Autosomal dominant hyperinsulinism due to Kir6.2 deficiency (ORPHA:276580, very frequent); hyperinsulinemic hypoglycemia, familial, 2 (OMIM:601820, 1/1); 1 more
- KDM6A (lysine demethylase 6A): Kabuki syndrome (ORPHA:2322, very rare)
- KLF11 (KLF transcription factor 11): MODY (ORPHA:552, occasional)
- KMT2D (lysine methyltransferase 2D): Kabuki syndrome (ORPHA:2322, very rare)
- MAFA (MAF bZIP transcription factor A): Islet Cell Adenomatosis (OMIM:147630)
- MEN1 (menin 1): Insulinoma (ORPHA:97279, very frequent)
- MPI (mannose phosphate isomerase): MPI-CDG (ORPHA:79319, frequent); MPI-congenital disorder of glycosylation (OMIM:602579)
- NEUROD1 (neuronal differentiation 1): MODY (ORPHA:552, occasional)
- PAX4 (paired box 4): MODY (ORPHA:552, occasional)
- PDX1 (pancreatic and duodenal homeobox 1): MODY (ORPHA:552, occasional)
- SLC16A1 (solute carrier family 16 member 1): exercise-induced hyperinsulinism (OMIM:610021)
- TRMT10A (tRNA methyltransferase 10A): microcephaly, short stature, and impaired glucose metabolism 1 (OMIM:616033, 3/3)
- UCP2 (uncoupling protein 2): Hyperinsulinism due to UCP2 deficiency (ORPHA:276556, very frequent)
- YY1 (YY1 transcription factor): Insulinoma (ORPHA:97279, very frequent)

Identifier: HP:0000825
Synonyms: Hyperinsulinaemic hypoglycaemia; Hyperinsulinemia hypoglycemia
Parent terms: is a Hyperinsulinemia
